GO term: smooth muscle hyperplasia
Species: Homo sapiens
Database: Gene Ontology annotations
Description: A process, occurring in smooth muscle, in which there is an increase in cell number by cell division, often leading to an increase in the size of an organ.
Identifier: GO:0014806
Parent terms: is a smooth muscle adaptation; is a muscle hyperplasia
Aspect: biological process
Evidence codes: IEA electronic annotation; ISS sequence or structural similarity; TAS traceable author statement

Genes annotated directly (2):
- NOS3 (nitric oxide synthase 3): involved in, ISS; IEA
- HMOX1 (heme oxygenase 1): involved in, TAS PMID:18289072
